Organism: Rattus norvegicus
Source: Rat Genome Database disease ontology annotations
Evidence codes: ISO sequence orthology; ISS sequence or structural similarity

Genes annotated directly (4):
- Porcn (porcupine O-acyltransferase): ISO from OMIM; ISO from CTD PMID:17546030; ISO from ClinVar PMID:17546030; 1 more
- Ptch1 (patched 1): ISO from ClinVar PMID:11941477
- Ptch2 (patched 2): ISO from ClinVar PMID:18285427
- Sufu (SUFU negative regulator of hedgehog signaling): ISO from ClinVar PMID:28492532

Disease: focal dermal hypoplasia
A syndrome characterized at birth by streaks of very thin skin (dermal hypoplasia), cutis aplasia, and telangiectases, and has material basis in heterozygous mutation in the PORCN gene on chromosome Xp11.23.
Identifier: DOID:2120
Synonyms: DHOF; FDH; focal dermal hypoplasias; FODH; Goltz's syndrome; Goltz-Gorlin syndrome
Parent terms: is a X-linked dominant disease; is a dysostosis; is a ectodermal dysplasia
